GO term: negative regulation of T-helper 2 cell differentiation
Species: Sus scrofa
Database: Gene Ontology annotations
Description: Any process that stops, prevents, or reduces the frequency, rate or extent of T-helper 2 cell differentiation.
Identifier: GO:0045629
Synonyms: down regulation of T-helper 2 cell differentiation; down-regulation of T-helper 2 cell differentiation; downregulation of T-helper 2 cell differentiation
Parent terms: is a negative regulation of immune effector process; is a negative regulation of type 2 immune response; is a negative regulation of T-helper cell differentiation; is a regulation of T-helper 2 cell differentiation
Regulates: negatively regulates T-helper 2 cell differentiation
Aspect: biological process
Evidence codes: IEA electronic annotation; ISS sequence or structural similarity

Genes annotated directly (2):
- ANXA1 (annexin A1): involved in, IEA; ISS
- ASCL2 (achaete-scute family bHLH transcription factor 2): involved in, IEA
